Nemaline bodies
Homo sapiens, Human Phenotype Ontology gene annotations

Nemaline rods are abnormal bodies that can occur in skeletal muscle fibers. The rods can be observed on histological analysis of muscle biopsy tissue or upon electron microscopy, where they appear either as extensions of sarcomeric Z-lines, in random array without obvious attachment to Z-lines (often in areas devoid of sarcomeres) or in large clusters localized at the sarcolemma or intermyofibrillar spaces.

Identifier: HP:0003798
Synonyms: Nemaline rods
Parent terms: is a Muscle fiber cytoplasmatic inclusion bodies

Genes with this phenotype in their diseases (21):
- ACTA1 (actin alpha 1, skeletal muscle): Zebra body myopathy (ORPHA:97240, very frequent); Childhood-onset nemaline myopathy (ORPHA:171439, very frequent); congenital myopathy 2B (OMIM:620265, 3/3); 5 more
- ADSS1 (adenylosuccinate synthase 1): Adenylosuccinate synthetase-like 1-related distal myopathy (ORPHA:482601, occasional)
- CFL2 (cofilin 2): nemaline myopathy 7 (OMIM:610687, 3/4); Typical nemaline myopathy (ORPHA:171436, occasional)
- COX11 (cytochrome c oxidase copper chaperone COX11): mitochondrial complex IV deficiency, nuclear type 23 (OMIM:620275, 1/2)
- KBTBD13 (kelch repeat and BTB domain containing 13): Childhood-onset nemaline myopathy (ORPHA:171439, very frequent); nemaline myopathy 6 (OMIM:609273)
- KLHL40 (kelch like family member 40): Severe congenital nemaline myopathy (ORPHA:171430, frequent); nemaline myopathy 8 (OMIM:615348)
- KLHL41 (kelch like family member 41): nemaline myopathy 9 (OMIM:615731); Childhood-onset nemaline myopathy (ORPHA:171439, very frequent); Typical nemaline myopathy (ORPHA:171436, occasional); 2 more
- KY (kyphoscoliosis peptidase): myofibrillar myopathy 7 (OMIM:617114, 1/1)
- LMOD3 (leiomodin 3): nemaline myopathy 10 (OMIM:616165, 11/11); Typical nemaline myopathy (ORPHA:171436, occasional); Severe congenital nemaline myopathy (ORPHA:171430, frequent)
- MYO18B (myosin XVIIIB): Klippel-Feil anomaly-myopathy-facial dysmorphism syndrome (OMIM:616549)
- MYPN (myopalladin): MYPN-related myopathy (OMIM:617336, 4/4); Childhood-onset nemaline myopathy (ORPHA:171439, very frequent)
- NDUFB3 (NADH:ubiquinone oxidoreductase subunit B3): mitochondrial complex I deficiency, nuclear type 25 (OMIM:618246, 1/1)
- NEB (nebulin): arthrogryposis multiplex congenita-6 (OMIM:619334, 5/5); Childhood-onset nemaline myopathy (ORPHA:171439, very frequent); nemaline myopathy 2 (OMIM:256030, 4/7); 4 more
- NEFL (neurofilament light chain): Charcot-Marie-Tooth disease type 2E (OMIM:607684, occasional)
- PYROXD1 (pyridine nucleotide-disulphide oxidoreductase domain 1): myofibrillar myopathy 8 (OMIM:617258, 2/9)
- RFC4 (replication factor C subunit 4): Morimoto-Ryu-Malicdan neuromuscular syndrome (OMIM:621010, 1/1)
- RYR1 (ryanodine receptor 1): Central core disease (ORPHA:597, occasional); congenital multicore myopathy with external ophthalmoplegia (OMIM:255320, occasional); Congenital multicore myopathy with external ophthalmoplegia (ORPHA:98905, occasional); 1 more
- RYR3 (ryanodine receptor 3): congenital myopathy 20 (OMIM:620310, 1/1)
- TNNT1 (troponin T1, slow skeletal type): nemaline myopathy 5C, autosomal dominant (OMIM:620389, 8/10); nemaline myopathy 5B, autosomal recessive, childhood-onset (OMIM:620386, 2/4); nemaline myopathy 5 (OMIM:605355, 4/4)
- TPM2 (tropomyosin 2): congenital myopathy 23 (OMIM:609285, 8/9); Childhood-onset nemaline myopathy (ORPHA:171439, very frequent); Typical nemaline myopathy (ORPHA:171436, occasional)
- TPM3 (tropomyosin 3): congenital myopathy 4B, autosomal recessive (OMIM:609284); Childhood-onset nemaline myopathy (ORPHA:171439, very frequent); Intermediate nemaline myopathy (ORPHA:171433, very frequent)

Genes in whose patients this phenotype was looked for and not seen (1):
- ACTA1 : Scapulohumeroperoneal Myopathy (OMIM:616852, 0/5)
